Organism: Homo sapiens
Source: Enrichr library Enrichr Users Contributed Lists 2020
Set type: gene lists contributed by users
Resource: https://maayanlab.cloud/Enrichr

Genes (28):
- PLCH1 (phospholipase C eta 1)
- FCGBP (Fc gamma binding protein)
- DENND5B (DENN domain containing 5B)
- KANK2 (KN motif and ankyrin repeat domains 2)
- VWA3B (von Willebrand factor A domain containing 3B)
- DENND4B (DENN domain containing 4B)
- MITF (melanocyte inducing transcription factor)
- INSM1 (INSM transcriptional repressor 1)
- ERN1 (endoplasmic reticulum to nucleus signaling 1)
- ISYNA1 (inositol-3-phosphate synthase 1)
- KMT2E (lysine methyltransferase 2E (inactive))
- SLC35D2 (solute carrier family 35 member D2)
- ATE1 (arginyltransferase 1)
- ADGB (androglobin)
- USP34 (ubiquitin specific peptidase 34)
- GLIS3 (GLIS family zinc finger 3)
- LRRC7 (leucine rich repeat containing 7)
- WBP2 (WW domain binding protein 2)
- SLC4A9 (solute carrier family 4 member 9)
- OR4A8 (olfactory receptor family 4 subfamily A member 8 (gene/pseudogene))
- TRDC (T cell receptor delta constant)
- DPM1 (dolichyl-phosphate mannosyltransferase subunit 1, catalytic)
- ADRB1 (adrenoceptor beta 1)
- OR4A5 (olfactory receptor family 4 subfamily A member 5)
- SREBF1 (sterol regulatory element binding transcription factor 1)
- GCFC2 (GC-rich sequence DNA-binding factor 2)
- UGT1A1 (UDP glucuronosyltransferase family 1 member A1)
- GANC (glucosidase alpha, neutral C)

Set: Bright fully filterd- db snp
